Gene set: Progressive intrahepatic cholestasis (disorder)
Species: Homo sapiens
Database: Enrichr library DisGeNET
Set type: genes associated with a disease
Resource: https://www.disgenet.org

Genes (30):
- ABCB1 (ATP binding cassette subfamily B member 1)
- ABCB11 (ATP binding cassette subfamily B member 11)
- ABCB4 (ATP binding cassette subfamily B member 4)
- ABCC2 (ATP binding cassette subfamily C member 2)
- ABCC3 (ATP binding cassette subfamily C member 3)
- ABCC4 (ATP binding cassette subfamily C member 4 (PEL blood group))
- ABCG2 (ATP binding cassette subfamily G member 2 (JR blood group))
- APOE (apolipoprotein E)
- ATP8B1 (ATPase phospholipid transporting 8B1)
- CDC50A (cell division cycle 50 P4-ATPase accessory subunit A)
- CHST3 (carbohydrate sulfotransferase 3)
- DNAH8 (dynein axonemal heavy chain 8)
- GGT1 (gamma-glutamyltransferase 1)
- GGT2P (gamma-glutamyltransferase 2, pseudogene)
- GGTLC1 (gamma-glutamyltransferase light chain 1)
- GGTLC3 (gamma-glutamyltransferase light chain family member 3)
- GGTLC4P (gamma-glutamyltransferase light chain 4 pseudogene)
- GGTLC5P (gamma-glutamyltransferase light chain 5 pseudogene)
- HSD17B6 (hydroxysteroid 17-beta dehydrogenase 6)
- HSD3B7 (hydroxy-delta-5-steroid dehydrogenase, 3 beta- and steroid delta-isomerase 7)
- JAG1 (jagged canonical Notch ligand 1)
- KLHL1 (kelch like family member 1)
- LOC102724197 (inactive glutathione hydrolase 2)
- MYO5B (myosin VB)
- NR1H4 (nuclear receptor subfamily 1 group H member 4)
- SERPINA1 (serpin family A member 1)
- SLC10A2 (solute carrier family 10 member 2)
- SLC25A13 (solute carrier family 25 member 13)
- SYCE1L (synaptonemal complex central element protein 1 like)
- TXNRD1 (thioredoxin reductase 1)
